microRNA set: immunoglobulin receptor activity (GO:0019763)
Species: Homo sapiens
Database: miEAA, GO Annotations indirect mature

microRNAs (14):
hsa-miR-1178-5p, hsa-miR-1249-5p, hsa-miR-1264, hsa-miR-149-3p, hsa-miR-26b-5p, hsa-miR-3616-5p, hsa-miR-4635, hsa-miR-4728-5p, hsa-miR-573, hsa-miR-6515-5p, hsa-miR-6785-5p, hsa-miR-6797-5p, hsa-miR-6825-5p, hsa-miR-6883-5p
